absent tympanic cavity
Mus musculus, Mouse Genome Informatics, Mammalian Phenotype annotations of single-gene genotypes

absence of the small, air-filled, mucosa-lined cavity that is located in the petrous portion of the temporal bone and houses the auditory ossicles and intratympanic muscles (tensor tympani and stapedius) as well as the chorda tympani and the tympanic plexus of nerves

Identifier: MP:0030155
Synonyms: absent middle ear cavity
Parent terms: is a abnormal tympanic cavity morphology

Genes whose perturbation gives this phenotype (1):
- Eya1 (EYA transcriptional coactivator and phosphatase 1): Eya1<tm1Rilm>/Eya1<tm1Rilm> PMID:10471511
